aortic aneurysm
Homo sapiens, Harmonizome dataset DISEASES Text-mining Gene-Disease Association Evidence Scores

An aortic disease that is characterized by an enlargement (dilation) of the aorta to greater than 1.5 times normal size. (Human Disease Ontology, DOID_3627)

Set type: disease
Association: gene-disease associations from automated text-mining of biomedical literature
Measurement: association by text-mining

Genes (301):
AAAS, FBN1, MMP9, MMP2, ACTA2, APOE, TIMP1, TGFBR1, TGFBR2, ITGA2, CRP, EFEMP2, NCBP3, TIMP2, SRA1, MMP1, MMP12, CCL2, IL6, PGRMC1, CTSS, SERPINC1, ELN, COL3A1, MMP3,
ACTA1, PMF1, ACE, MFAP2, CMA1, MFAP4, AURKC, SERPINA5, C1orf105, FBXL20, PLAT, CST3, SEPTIN1, TIMP4, MMP14, PLEKHG5, F2, DAB2IP, ALB, AARD, PLG, SMAD3, CCDC27, CR1L, TIMP3,
MMP8, PHF12, SPP1, SERPINF2, MYH11, MPL, LOX, F3, PTGES, LDLR, PLAU, TGFB1, ELANE, MMP13, CD68, MYRF, FGD1, UBIAD1, MPO, ITGAM, TNF, IL1B, TNNI3, LCN2, GPLD1,
VCAM1, ICAM1, SMUG1, ARL4C, SELP, ALOX5, FBN2, LRSAM1, KLK15, SLC2A10, LTBP4, SERPINE1, CPB2, TNXB, TNFRSF11B, CTXN2, GRHL1, TNXA, HBA2, CTSG, HBA1, PCYT1A, ERAS, NOS3, NEUROD4,
JUN, CCR2, HP, HAS1, HPR, EXOC3, CNN3, MTHFR, TGFB2, CTSB, NCOA1, CXCL8, C8G, FARSA, ADAM17, MMP7, C8A, SORT1, BNIP1, SMAD2, NOTCH1, TNC, PTGER4, RAB3IL1, OR10K2,
ENOSF1, LTB4R, PIGC, CMC4, NFIC, NFIX, ALYREF, ARRB2, RRBP1, UBE4A, PTGS2, TNNT2, CTSD, VCAN, IL9R, CEBPG, C8B, DCXR, SEBOX, AMH, BGN, PRUNE2, ADAMTSL4, SMTN, ARL6IP5,
IL10, ADAMTSL2, THBD, HMGB1, DDO, BHMT2, ATG4B, CD4, NSL1, IGF1, C5AR1, DNM3, MMP25, NONO, FBLN5, MB, AGTR1, VWF, ADAMTS17, BHMT, ZFYVE1, MARCKSL1, PRF1, CLPS, IL21R,
MAPK8, BAD, NAA10, COL1A2, MYL11, BCO1, VEGFA, PTPRN2, THBS2, SCPEP1, ADAMTS1, CHRM4, FLNB, F7, PER2, ITGA5, CD34, PCLAF, GOT2, PRRC2A, KLF15, SLC24A5, MAL, PRKAA2, TFPI,
CKLF, MMP24, CD40LG, SMAD4, DLL1, SELE, GET4, KCNJ13, CASP3, SOD2, EDN1, PRKAA1, CD79A, HMOX1, CCN2, MYL12B, CXCL1, LARGE2, FRG2B, KLHL17, ATP6AP2, CCL3, CAT, CCR5, TNFRSF12A,
APOB, DUOX1, ADAMTS10, DNAJC16, APOLD1, PDE5A, PF4, MYH10, DSTN, CTSL, DECR1, HMGCR, PDE9A, SDC1, FKBP2, SELL, DUOX2, SLC1A7, S100A12, PTGER3, DHFR, GOT1, CTSA, PEPD, FAM131C,
CNTN3, LGALS2, XYLT1, CAST, KLRB1, ANGPTL2, FN1, LTBP1, TFAP2B, NTM, MYLK, LHB, PDHX, AGPS, ADAMTS3, DLL4, TXNL4B, ADAMTS4, AGER, BMPER, MFGE8, LCK, ACVRL1, MMP11, SDF4,
SERPINA4, AKR7A3, SCNN1D, ADCY7, TBPL1, LGALS3, MMP23B, ADAM10, SERPINA3, CD69, UCN2, CDC27, DCN, MBL2, CDON, TAS1R1, PLA2G10, HSPA8, MMP28, PPIA, KERA, PRKCD, CXCR2, S100A4, TPI1,
CREM
